4-aminobutyrate:2-oxoglutarate transaminase activity
Schizosaccharomyces pombe, Gene Ontology annotations

Catalysis of the reaction: 2-oxoglutarate + 4-aminobutanoate = L-glutamate + succinate semialdehyde.

Identifier: GO:0034386
Parent terms: is a transaminase activity
Aspect: molecular function
Evidence codes: IDA direct assay; IEA electronic annotation

Genes annotated directly (1):
- uga1 (4-aminobutyrate transaminase): enables, IDA PMID:17355287; IEA
